# 4-aminobutyrate degradation IV

Organism: Mus musculus
Source: MouseCyc, ConsensusPathDB

Genes (2):
Aldh5a1, Abat
